Organism: Homo sapiens
Source: DisGeNET, all sources
Class: Congenital Abnormality

Score 0.1 to 0.3 (12):
- BMP4 (bone morphogenetic protein 4)
- CDH1 (cadherin 1)
- CDH11 (cadherin 11)
- DLG1 (discs large MAGUK scaffold protein 1)
- DLX4 (distal-less homeobox 4)
- IRF6 (interferon regulatory factor 6)
- MSX1 (msh homeobox 1)
- NECTIN1 (nectin cell adhesion molecule 1)
- TBX2 (T-box transcription factor 2)
- SUMO1 (small ubiquitin like modifier 1)
- TP63 (tumor protein p63)
- ARHGAP29 (Rho GTPase activating protein 29)

Disease: Unilateral cleft palate
UMLS: C4022143
